embryonic genitalia morphogenesis
Mus musculus, Gene Ontology annotations

The process, occurring in the embryo, by which the anatomical structures of the genitalia are generated and organized.

Identifier: GO:0030538
Parent terms: is a genitalia morphogenesis; is a embryonic organ morphogenesis
Aspect: biological process
Evidence codes: IGI genetic interaction; IMP mutant phenotype

Genes annotated directly (4):
- Tcf7 (transcription factor 7, T cell specific): acts upstream of or within, IGI with Tcf7l2 PMID:15057272
- Fgf10 (fibroblast growth factor 10): acts upstream of or within, IMP PMID:12004962
- Ror2 (receptor tyrosine kinase-like orphan receptor 2): acts upstream of or within, IMP PMID:14745966
- Tcf7l2 (transcription factor 7 like 2, T cell specific, HMG box): acts upstream of or within, IGI with Tcf7 PMID:15057272
